Organism: Aspergillus nidulans FGSC A4
Source: Gene Ontology annotations
Aspect: biological process
Evidence codes: IEA electronic annotation

Genes annotated directly (1):
- hulA: involved in, IEA

GO term: regulation of dolichyl monophosphate biosynthetic process
Any process that modulates the frequency, rate or extent of dolichol biosynthesis. Dolichol biosynthesis consists of the chemical reactions and pathways resulting in the formation of dolichols, any 2,3-dihydropolyprenol derived from four or more linked isoprene units.
Identifier: GO:0010794
Parent terms: is a regulation of phospholipid biosynthetic process
Regulates: regulates dolichyl monophosphate biosynthetic process
